Organism: Homo sapiens
Source: Enrichr library Orphanet Augmented 2021
Set type: genes associated with a disease
Resource: http://www.orphadata.org/

Genes (101):
- ABCC6P1 (ATP binding cassette subfamily C member 6 pseudogene 1)
- ABCG8 (ATP binding cassette subfamily G member 8)
- ACOT12 (acyl-CoA thioesterase 12)
- AFM (afamin)
- AGT (angiotensinogen)
- AGXT2 (alanine--glyoxylate aminotransferase 2)
- AHSG (alpha 2-HS glycoprotein)
- ALB (albumin)
- AMBP (alpha-1-microglobulin/bikunin precursor)
- ANGPTL8 (angiopoietin like 8)
- APCS (amyloid P component, serum)
- APOA1 (apolipoprotein A1)
- APOA2 (apolipoprotein A2)
- APOA4 (apolipoprotein A4)
- APOA5 (apolipoprotein A5)
- APOB (apolipoprotein B)
- APOC3 (apolipoprotein C3)
- APOH (apolipoprotein H)
- AZGP1P1 (AZGP1 pseudogene 1)
- C3P1 (complement 3 precursor pseudogene)
- C8A (complement C8 alpha chain)
- C8B (complement C8 beta chain)
- CCND2P1 (cyclin D2 pseudogene 1)
- CFHR2 (complement factor H related 2)
- CFHR5 (complement factor H related 5)
- CPB2 (carboxypeptidase B2)
- CPN1 (carboxypeptidase N subunit 1)
- CRP (C-reactive protein)
- CYP2C8 (cytochrome P450 family 2 subfamily C member 8)
- DAO (D-amino acid oxidase)
- F10 (coagulation factor X)
- F11 (coagulation factor XI)
- F13B (coagulation factor XIII B chain)
- F2 (coagulation factor II, thrombin)
- F7 (coagulation factor VII)
- F9 (coagulation factor IX)
- FABP1 (fatty acid binding protein 1)
- FETUB (fetuin B)
- FGA (fibrinogen alpha chain)
- FGB (fibrinogen beta chain)
- FGG (fibrinogen gamma chain)
- FGL1 (fibrinogen like 1)
- FTCD (formimidoyltransferase cyclodeaminase)
- GC (GC vitamin D binding protein)
- GCGR (glucagon receptor)
- GOLT1A (golgi transport 1A)
- HABP2 (hyaluronan binding protein 2)
- HAO1 (hydroxyacid oxidase 1)
- HAO2 (hydroxyacid oxidase 2)
- HGFAC (HGF activator)
- HPN (hepsin)
- HPR (haptoglobin-related protein)
- HPX (hemopexin)
- ITIH1 (inter-alpha-trypsin inhibitor heavy chain 1)
- ITIH2 (inter-alpha-trypsin inhibitor heavy chain 2)
- ITIH3 (inter-alpha-trypsin inhibitor heavy chain 3)
- KARS1P2 (lysyl-tRNA synthetase 1 pseudogene 2)
- KIF12 (kinesin family member 12)
- KNG1 (kininogen 1)
- MAT1A (methionine adenosyltransferase 1A)
- MBL2 (mannose binding lectin 2)
- NPC1L1 (NPC1 like intracellular cholesterol transporter 1)
- NR0B2 (nuclear receptor subfamily 0 group B member 2)
- NR1H4 (nuclear receptor subfamily 1 group H member 4)
- OIT3 (oncoprotein induced transcript 3)
- OTC (ornithine transcarbamylase)
- PAH (phenylalanine hydroxylase)
- PLA2G12B (phospholipase A2 group XIIB)
- PON1 (paraoxonase 1)
- PROC (protein C, inactivator of coagulation factors Va and VIIIa)
- PRODH2 (proline dehydrogenase 2)
- RBP4 (retinol binding protein 4)
- RGN (regucalcin)
- SAA4 (serum amyloid A4, constitutive)
- SERPINA11 (serpin family A member 11)
- SERPINA4 (serpin family A member 4)
- SERPINA5 (serpin family A member 5)
- SERPINA6 (serpin family A member 6)
- SERPINA7 (serpin family A member 7)
- SERPINC1 (serpin family C member 1)
- SLC17A1 (solute carrier family 17 member 1)
- SLC17A2 (solute carrier family 17 member 2)
- SLC22A10 (solute carrier family 22 member 10 (gene/pseudogene))
- SLC22A7 (solute carrier family 22 member 7)
- SLC25A47 (solute carrier family 25 member 47)
- SLC28A1 (solute carrier family 28 member 1)
- SLC2A2 (solute carrier family 2 member 2)
- SLC38A3 (solute carrier family 38 member 3)
- SMLR1 (small leucine rich protein 1)
- THPO (thrombopoietin)
- TM4SF4 (transmembrane 4 L six family member 4)
- TM4SF5 (transmembrane 4 L six family member 5)
- TM6SF2 (transmembrane 6 superfamily member 2)
- TMEM82 (transmembrane protein 82)
- TTR (transthyretin)
- UGT2B10 (UDP glucuronosyltransferase family 2 member B10)
- UGT2B27P (UDP glucuronosyltransferase family 2 member B27, pseudogene)
- UGT2B4 (UDP glucuronosyltransferase family 2 member B4)
- UNC93A (unc-93 homolog A)
- UROC1 (urocanate hydratase 1)
- VTN (vitronectin)

Set: Congenital factor VII deficiency ORPHA:327
